Organism: Sus scrofa
Source: Gene Ontology annotations
Aspect: molecular function
Evidence codes: IEA electronic annotation

Genes annotated directly (2):
- FICD (FIC domain protein adenylyltransferase): enables, IEA
- SELENOO (selenoprotein O): enables, IEA

GO term: AMPylase activity
Catalysis of the reaction: ATP + protein = diphosphate + adenylyl-protein; mediates the addition of an adenylyl (adenosine 5'-monophosphate; AMP group) to L-serine, L-threonine, and L-tyrosine residues in target proteins.
Identifier: GO:0070733
Synonyms: adenosine monophosphate-protein transferase activity
Parent terms: is a adenylyltransferase activity
